GO term: motile cilium assembly
Species: Bos taurus
Database: Gene Ontology annotations
Description: The aggregation, arrangement and bonding together of a set of components to form a motile cilium.
Identifier: GO:0044458
Parent terms: is a cilium assembly
Child terms with annotated genes: sperm flagellum assembly (36)
Aspect: biological process
Evidence codes: IBA biological aspect of ancestor; IEA electronic annotation; ISS sequence or structural similarity

Genes annotated directly (7):
- RSPH9 (radial spoke head component 9): involved in, IBA
- DNAAF3 (dynein axonemal assembly factor 3): involved in, IBA; ISS
- ZMYND10 (zinc finger MYND-type containing 10): involved in, IBA; IEA
- SPATA6 (spermatogenesis associated 6): involved in, IBA; IEA; ISS
- DYNLL1 (dynein light chain LC8-type 1): involved in, IBA
- ENKD1 (enkurin domain containing 1): involved in, ISS
- MCIDAS (multiciliate differentiation and DNA synthesis associated cell cycle protein): involved in, ISS; IBA; IEA

Genes annotated directly: involved in, IEA (4):
DNAAF1, DNAAF11, FOXJ1, SPAG17

Further genes annotated to more specific terms (36):
ARMC12 ARMC2 ASB14 CCDC146 CCDC181 CEP131 CFAP157 CFAP20 CFAP206 CFAP43 CFAP53 CFAP58 CFAP61 CFAP97D1 DNAH1 DNAH12 DNAH3 DNAH7 DRC7 DRC9 GK2 IFT81 KLC3 LRRC46 MEIG1
PFN4 RSPH6A SEH1L SPEF2 SPICE1 TPGS1 TTC12 TTLL1 VDAC3 YIF1B ZMYND12
